Primary somatosensory area, lower limb, layer 6b
Mus musculus (genes given as human orthologs), Harmonizome dataset Allen Brain Atlas Adult Mouse Brain Tissue Gene Expression Profiles

Set type: tissue
Association: gene-tissue associations by differential expression of gene across tissues
Measurement: gene expression by in situ hybridization

High expression (553):
CHAF1B, MYL4, TP53INP1, TPGS2, MAGEB5, TESMIN, NEK6, PLCL2, AMDHD1, DUSP3, SMAP1, H1-6, OMD, SNAP25, TNFSF18, LEP, C11orf97, CDIPT, PFKP, TNFRSF8, MROH9, SLC24A2, C1orf56, GBP3, SERPINA5,
ACTBL2, PTF1A, RNF8, KRT80, TMBIM4, PIK3R2, MLLT3, DNASE1L2, LPCAT4, ERCC1, ZPBP, SPATA31F1, C17orf67, MYO3A, RSF1, LRP1, ADGRL1, INTS7, AVPR1A, CLK3, FCAMR, TNPO2, POLRMT, MRPL48, EPHB6,
NUP35, NDFIP2, HGF, OSBPL1A, LY6E, CCL21, PRICKLE1, ZFP90, VPS26A, CFI, PCNX2, SETD3, INTS15, PHF24, ADAM18, MELK, ZBTB39, IL17RA, CENPB, TEX47, SIX6, AMN1, KIZ, TMEM200A, SLC25A53,
AOPEP, AFG1L, PDGFC, FAM20A, CHST9, GLIPR2, RAP1GDS1, ARFGEF1, SKIC2, EID2, ELP5, UGT2B7, TANGO2, HS3ST2, NOPCHAP1, NUDT3, E2F8, FBXL8, CACNB4, ZNF569, UQCC4, ATP6V1D, SAMM50, CYB5R4, COMMD2,
PPFIA3, ZBTB6, ATP6V0D1, CDKN2AIP, IER5, SPRED2, SSBP3, VIPR1, CYFIP2, BCL2L14, CCDC12, CEND1, PSMB10, KIAA0319, PPP3CB, PHYHIPL, PIP4K2C, ANGEL1, WDR4, MANEA, COX17, FAM228A, PAK5, ZYG11A, FAM131B,
CADM4, TMPRSS11E, PGAM5, MADD, ATXN3, TRIM32, WDR5, RIIAD1, AFP, GNPDA1, FBXO9, BRF2, COQ9, IGFBP4, TTC9B, LRATD2, ARL5C, LIMCH1, ARFGEF2, ZNF471, CD46, CHN1, ATF1, SERINC2, ATP2B2,
TRIM23, KLF9, ELL2, CFAP95, CDC42SE1, UFD1, CHIT1, AGXT, C1R, PCDHGB3, NPTX1, MTDH, MMP17, ADNP2, HDDC2, NUDT19, TTC7A, PALS2, GAPDH, SLITRK1, MED17, TBR1, NUDT22, PDLIM5, FYRD1,
CGGBP1, MLYCD, TBC1D30, ATP6V1G2, FAM8A1, SCFD2, PPIF, TP53INP2, BTBD1, ST6GALNAC6, MNT, TOGARAM1, HS2ST1, PRSS35, CDH12, SULF2, DLGAP1, KLF10, SLC10A2, APBA2, SDHC, TMEM178A, MIB1, VTI1A, IGSF9B,
ROCK2, TUFT1, PPP4R2, IFITM5, STRN4, PPME1, TM9SF1, PGS1, ZNF260, DCAF17, API5, DEPDC1B, RAD52, TMEM74, UNC13A, GABRG2, CCNO, PRKCB, CREBBP, DYNC2I1, GRK1, LARGE1, GGPS1, KIF3B, PLPP7,
GAL3ST2, MRPL38, PRADC1, DYRK2, PIP5K1A, MYH4, MTERF2, SMYD5, DMAC1, SEPTIN7, THG1L, RTN3, ZSCAN5B, SLC12A6, RTN4RL2, HAAO, COL12A1, LOC101928761, SHLD2, C14orf93, HIGD2A, DUSP7, GNPTAB, DIRAS2, GXYLT2,
ZNF335, RAB39B, R3HDM2, C6orf47, KPNA3, WNT10A, ABCD2, DPH1, SLC29A2, BAP1, POP7, MEI4, GIPC1, INF2, ISG20L2, ARHGAP25, SIRT7, KBTBD12, FHIP2B, AIFM1, SATB2, DLST, OR10J5, DKK3, BBLN,
KLHL20, SLC50A1, SLC22A16, ETV5, RASEF, ZNF416, GEMIN6, CBX6, CPPED1, RANBP9, B3GALT2, AP1S1, AGBL4, ASAP1, SSTR4, TAGAP, NLGN1, DMXL2, FGFR1OP2, DARS2, EIF1AX, NDUFAF4, PIK3R1, DPP9, DGKI,
PTPRE, PPM1L, GBP5, CAP2, CGA, DPM1, HIVEP1, ZNF14, DUT, BNIP3, GPR3, SPG7, SCLY, EHF, CAMK1G, CSNK1A1, FHOD3, RAD51D, CXXC4, QTMAN, PPID, NKAPD1, TCP11L2, SV2B, SACK1C,
GZF1, PPP6R1, VPS13A, AP2S1, TSPAN5, SLC35E2B, ITIH4, ANKRD40, TLE4, SLC66A1, TUBAL3, CD47, NSF, ADRB1, EHBP1, SGTB, GFRA2, SNX15, C8orf34, MOB3C, PPP1R21, POLR2G, SYT12, INPPL1, DUSP14,
STIM2, ALDH3A2, SFMBT2, PRRC1, BTBD8, PTPN20, ALAS2, RAB17, PLXNA2, CALHM2, PDPK1, IFT20, IGFBP6, POP1, LGALS3, CYB5A, SDK2, PIGW, PSME4, TTLL11, SLC16A7, SCN3A, KRAS, GASK1B, NCALD,
PIAS2, AFAP1L1, CD300C, SF3B1, NRL, RNF133, ITPA, SLC36A1, FCSK, PIP5K1C, SCN1B, ZNF143, ISCA1, KLHL32, ANKRD53, CATSPERZ, TIMMDC1, KIAA0753, RBM41, CYB561, CCDC146, RABGAP1L, RAB5IF, TRIM65, CORO1B,
WARS2, MYO5A, MICU1, ADRA1A, MAP2K4, ADAT1, GPATCH1, ATR, FUT9, MYO9A, INCA1, ST8SIA5, IFT70B, TBC1D24, CXXC5, VGLL3, ARL13A, SEC13, ANXA7, FMR1, CD207, HERC4, ARHGEF9, PCDHA12, LNPK,
SP2, WEE1, IQGAP2, DDHD2, NARS2, CADM2, NAPG, KCNT2, CLSTN2, LIN7B, DDX41, SACK1A, LAYN, VAPA, CHSY3, CHMP7, TMEM63C, TTC5, LYG1, STMN1, CLCN3, STEEP1, KCNH7, USP13, HNRNPAB,
SLC39A2, TMEM196, TMEM132A, PTK2, TEX28, PLD4, ARPP19, MARK3, SNX24, RPAP3, LCLAT1, GRK6, EID1, TPX2, PDE1A, KIAA1191, IFIT2, KLC3, PDLIM1, SORT1, ARL8B, MAPK11, ARPC3, TAF1A, PLAU,
KALRN, RNF24, PHF21A, AICDA, AKAP6, TMEM14A, CEP57L1, ACP1, ST6GAL2, KRT79, WBP11, ZNF668, RAD51C, SLC35F3, SLC2A6, HECW2, PRDM15, TCP1, ARNT2, IDE, SELE, DNAJC14, MAP1LC3A, MBTPS2, LCN8,
HAGH, SLC8A1, TICAM2, MYO15A, ROBO2, STAM, CUL3, GPA33, GPR21, RHOBTB2, PPP1CA, ATG4C, RB1, SNX25, PPP1R35, TMEM169, BCL2L11, OGA, RXFP2, CTU1, YEATS4, PLPBP, NXNL2, NUDT5, NDUFC2,
RPS6KA3, IL18R1, OAS2, SLAIN2, LMTK2, ROCK1, TBC1D20, EMC7, TMEFF1, CCDC25, TUBGCP5, NCAM2, CHRM3, FAM91A1, CARD11, MTERF1, WDR45B, HOXC11, UFM1, WHR1, UQCRQ, DENND5B, PPP3R1, SREBF2, SMIM7,
SYN1, SMTNL1, KDM2A

Low expression (566):
EEF1D, CFAP74, FGD5, GPR132, LGALS9B, ZC2HC1B, VSIG1, TCFL5, NDUFAF2, PEG10, SMCO2, SCARB1, OTOP3, KCNE4, MMP9, RTL4, ANKK1, CALB2, MORC4, ZNF474, ART4, OR4M1, HEBP2, SELENOV, PDE6B,
SAMD11, GJA1, SLC35D4, HMGCS2, SETDB2, C12orf71, PRLHR, DNAJC5G, SPEM2, XRCC3, CCDC83, SLAMF9, EXO5, GPC6, STOM, LTBP1, MLC1, NT5E, CDHR1, APOE, PLCB3, PDP2, IGFBPL1, BICC1, PUDP,
HAUS4, EMG1, CAMK2D, TMEM181, APOOL, VPREB3, ARL9, SH2D1A, IL1R2, P2RY13, METTL18, PLCD1, ZNF598, TMEM221, BPIFB2, IQCK, TFCP2, MPP4, PROKR2, RANBP10, SIGLEC9, PIGP, CIDEB, PCGF1, EPB41L4A,
PKD1L2, SPARC, RFX3, KCTD19, RPS12, CAV1, OR52D1, PRDM5, POLK, RNF222, VWA1, OR10A2, SKAP1, CFAP58, LY6G5B, CYP2E1, CALR3, MYC, BTG1, PCSK6, TICAM1, TEK, SHH, NINL, OR51I2,
FAAP20, HDAC10, ZNF208, NGB, SLC51A, ZFHX3, N4BP2, BCHE, GUCY2D, CTF1, CST3, LOC728637, GLB1L3, RASSF2, CEP295NL, EFHD1, CTNNA3, HBEGF, PLA1A, UBL5, LHX5, STKLD1, DLX1, G6PC3, PPP1R13B,
GHR, SYCE3, CKB, RING1, RRAD, SLC2A4, PRSS41, GADD45G, CASQ1, SPRR1A, PELO, PSAPL1, TMPRSS12, TAGLN2, FOLR2, PAX7, SMPD2, AUH, IQCF1, BEX3, EHD4, NRP2, NSUN6, UBE2C, PRPH2,
MRPS5, QPRT, GUCY2C, GPR37L1, TIMP3, DSP, GK, BGN, MAP3K10, CFL2, LIG3, LGR4, FGFR3, PRUNE2, SLC9B1, GSAP, ACOT8, CHAD, SMARCA2, UBE2L6, TMLHE, COL5A2, IL22RA1, ABCC6, TBX10,
KCP, ZNF518A, OR8D4, NAT8, SLC41A3, IPO13, AQP4, APOBEC4, PLEKHF2, EML3, ZNF395, TAS1R2, NOTCH4, AKR1D1, NUBPL, NFIL3, CIB4, SUPT6H, RIC8A, APPL2, RNF135, SEC16A, HAP1, CBLN3, WEE2,
LAMB2, MAPK3, SSPOP, ADAM28, NOC3L, SLC22A13, MAGEB1, FHL1, AMDHD2, ASF1A, F10, ERAP1, FANK1, GAL, DPPA5, FOXB1, TMEM45B, IGLON5, ADGRG4, PAG1, OLFML1, RET, ABHD5, ATF3, EDDM3B,
ZDHHC3, RHBDF2, KREMEN2, USP49, EPHA6, DNM3, DNAAF2, COL9A1, CNDP1, ANKRD6, CHIA, SPRY1, SNRPD2, TMC1, TTLL3, CGNL1, KLHDC8A, MPDU1, HLA-DQA1, AMPD3, ZNF618, HHAT, EXOSC2, BIN1, CCNE2,
COL9A3, NOTCH2, PELI2, COL6A6, SH2D1B, APBB1, CRYZ, ADAMTS6, LCTL, CREBZF, SNX27, IRAK1, ISL1, TEX2, BAIAP2L1, RREB1, TLR7, TAS2R7, VAT1L, RHBDF1, ALPG, SALL3, NDUFAF8, NDNF, FBXO10,
EMC9, OR1N2, NECAB2, DDX3X, ETS1, TSTD1, KCNK13, NFE2, GFI1B, STMND1, CYP26A1, IL17RB, BLOC1S4, LPP, VSTM4, SLBP, C1QTNF3, APP, TMEM117, CD209, SLC18A2, AAAS, ADAMTS12, CNN3, CMC2,
ARL4C, RIPK3, UACA, EBF3, AGMAT, MYLK, PRSS42P, ACSM2A, GLRA3, IMPG1, ELMO3, SLC12A3, ECEL1, TMUB1, EP300, TMEM171, AGR3, MAP3K20, PAM16, SLC17A6, CAPZA1, SLC7A5, CLTA, DPYD, PRELP,
RFTN1, ECE2, MUS81, LCMT2, MICALL2, TAS2R38, LIPE, ZNF420, HSPE1, XCL1, KIF23, C5orf63, ITGB6, DRAM1, CIMAP1A, ITGB5, SPO11, ANXA2, IRF1, EPO, ACSS3, BEST2, RBBP8, MED12L, DRC10,
MYH14, ZNF446, TNS2, CLDN17, ZNHIT6, RNASE10, ACBD7, C2CD4A, BPIFB4, DBT, RCSD1, CD74, KLHL34, VCP, EPB41L5, NSG1, XAB2, REC8, LHX9, ZNG1A, CASKIN2, IFT46, COL1A2, GFUS, RBM34,
CBLN1, LHX4, HOXB6, TMEM52B, LRCOL1, IFI35, CPSF3, SLC25A21, NLRP5, PNMA8B, PNISR, PPIL1, SON, WDR6, MED30, TSPAN8, POU2AF2, TRIM2, ZBTB49, FCER1A, NAA80, LY75, ACCS, MRGPRX4, BTBD16,
PLCB2, FABP12, PDPN, XKR5, ADHFE1, RADIL, FAM217A, PRRX2, PAX9, ZFX, CFAP206, SLC13A3, RRAGA, TAFA5, ABTB2, SSPN, BBOX1, ZNF462, BPIFA1, HSPA14, ZNF879, CD200R1, DNAJB12, ANKAR, GTF3C2,
ISY1-RAB43, TEX12, AMER3, PHC3, CRP, C2orf76, LRRC63, DBX1, RAPGEF3, PDHB, BSG, LXN, ZBTB42, LIMD1, PLCH1, TRIOBP, NDUFA7, SPATA13, ATP1B2, PANK4, MTERF3, KLRB1, VANGL2, CDH22, SERPING1,
ITIH5, PRXL2A, TAF13, CREB3L1, C1orf198, DNASE1, ATG4B, MASP2, HGH1, SEC31B, PLAAT5, NEK5, MRGPRX3, EPHA1, PCSK9, ARHGEF12, MFAP5, SHROOM4, APEX2, SLC5A8, CCL11, CRY1, DOK1, PRKRA, TBC1D4,
NELFE, LDOC1, RGS1, RHOF, RAB3IL1, PLXDC2, ATP1A2, SPINT2, JAM2, ATP1A4, ADCY7, DBP, SLC16A4, LYZ, TNN, GOLGA5, FAM117A, FAM193A, MT-ND3, STAT3, ALS2, RXRB, BMP6, MGP, STRIP2,
EPAS1, SMG8, TMEM37, GPR108, DNER, FAM184A, GPR141, TMCC2, RPS10, DRAP1, BSX, TAFA4, MAVS, LRRC27, DONSON, CASP9, OR1L8, IZUMO1, HMCES, CD5L, RHPN1, LRRN4CL, MTBP, CACHD1, PPP1R27,
NLRC3, HNF4A, AGFG2, CD84, MTHFD2L, SPEF1, GLUL, MOGS, NUDT7, RSBN1L, CSHL1, TM2D3, ABCD4, MYL12B, PALM3, SLC4A4, PLSCR4, FAM219B, MUC20, CDC7, CDS2, GNG7, COL11A1, PRSS45P, HOPX,
PRND, QKI, C1orf53, RPS6KA2, MACROD1, CXCL10, MRGPRG, TAT, C1QTNF2, ZNF667, TRAM2, FGD2, ANGPT1, SLC6A11, IKBKB, HTR2C
